Organism: Mus musculus
Source: miEAA, miRWalk GO mature

microRNAs (3):
mmu-miR-124-3p mmu-miR-425-5p mmu-miR-15a-5p

microRNA set: GO0006654 phosphatidic acid biosynthetic process
